P2RY1 (Homo sapiens): relations recorded in MSigDB transcription factor motif sets

P2RY1 has its expression controlled by CEBPA; CEBPB.